# vestibular neuronitis

Organism: Homo sapiens
Source: Harmonizome dataset DISEASES Text-mining Gene-Disease Association Evidence Scores
Set type: disease
Association: gene-disease associations from automated text-mining of biomedical literature
Measurement: association by text-mining

A inner ear infectious disease caused by a viral infection which involves inflammation of the vestibular nerve. It usually results as a complication of an upper respiratory infection. This causes sudden and severe vertigo, nausea and vomiting. Auditory symptoms are usually absent. (Human Disease Ontology, DOID_12683)

Genes (23):
BET1, MCAT, FBXW2, FEV, KCNJ13, HPN, IFT122, BCS1L, NTRK1, NDUFS7, HRH1, TES, KMT2A, CYGB, DLL1, HTR3A, PER1, LCK, GDNF, CD38, CD40, CD19, CD68
